# embryonic peripheral glial cell 10

Organism: Drosophila melanogaster
Source: FlyBase phenotype annotations (phenotypic class, or the anatomical structure affected)

Embryonic peripheral glial cell associated with the intersegmental nerve (ISN), located at its distal end, laterally to ePG9 (von Hilchen et al., 2008). It develops from a sensory organ precursor cell (Nelson and Laughon, 1993; von Hilchen et al., 2008) and gives rise to a subperineurial glial cell (von Hilchen et al., 2013).

Genes whose perturbation gives this phenotype (3):
- Gli (Gliotactin): Gli<AE2Δ6a> PMID:7539719; Gli<AE2Δ45> PMID:7539719; Gli<AE2Δ4b> PMID:7539719; 1 more
- morgue (modifier of rpr and grim, ubiquitously expressed): morgue<unspecified> (embryonic stage 16) PMID:21302253
- N (Notch): N<55e11> (increased number) PMID:11973271

Identifier: FBbt:00001330
Synonyms: ePG10; peripheral glial cell 3 of ISN; PG3
Parent terms: is a embryonic peripheral glial cell
